response to light stimulus
Gallus gallus, Gene Ontology annotations

Any process that results in a change in state or activity of a cell or an organism (in terms of movement, secretion, enzyme production, gene expression, etc.) as a result of a light stimulus, electromagnetic radiation of wavelengths classified as infrared, visible or ultraviolet light.

Identifier: GO:0009416
Parent terms: is a response to radiation
Child terms with annotated genes: visual behavior (10); response to UV (69); detection of light stimulus (31); response to blue light (3); response to light intensity (1); photoperiodism (15); photoresponse recovery (1); cellular response to light stimulus (65)
Aspect: biological process
Evidence codes: IDA direct assay; IEA electronic annotation; ISS sequence or structural similarity

Genes annotated directly (6):
- CRY1 (cryptochrome circadian regulator 1): involved in, ISS
- CRY2 (cryptochrome circadian regulator 2): involved in, IEA; ISS
- ERCC8 (ERCC excision repair 8, CSA ubiquitin ligase complex subunit): involved in, IEA
- HSF1 (heat shock transcription factor 1): involved in, IDA (part of pineal body) PMID:21383147
- HSF2 (heat shock transcription factor 2): involved in, IDA (part of pineal body) PMID:21383147
- RP1 (RP1 axonemal microtubule associated): involved in, IEA

Further genes annotated to more specific terms (123):
CABP1, LOC424919, ZRANB3, TRIM32, SPRTN, CUL4B, AQP1, RPE65, OPN3, CACNA1F, MMP9, FBXL21, NETO1, DTL, SDE2, OPN4, RHO, UBE2B, ERCC5, TRPM1, FOXB1, HOXA1, UVSSA, GNAT2, TULP1,
POLD3, NOG, TYR, POLK, MAPK11, LOC771085, OPN4-1, ATR, PDE6C, GPR52, OPNP, IL12A, N4BP1, DDB1, DDB2, MAPK14, NOC2L, PPP1CA, CHRNB2, OPN1SW, SMPD1, ERCC4, CEP250, DCT, CABP2,
GNAT3, ID2, MYC, CCND1, OPNVA, IL12B, POLH, SLC24A4, WRN, PPP1CC, PER3, PER2, EIF2S1, PTPRK, USP2, BAK1, LOC395100, HYAL2, CERS1, SYNPO, PPID, COPS9, OPN2SW, OPN5, OPN1MSW,
HYAL1, A0A8V0ZGA5, SIRT1, USP1, RGS9BP, DEAF1, MMP2, OPN5L2, CHRD, MMP1, RRH, DHX36, XPA, PARP1, HYAL3, EGFR, XPC, A0A8V0YMA3, RHBDD1, PRIMPOL, BHLHE40, SIK1, INO80, RGR, TRIAP1,
OPN1LW, MAP3K4, CRIP1, GPX1, METTL3, MC1R, ACTR5, ATOH7, DCUN1D3, CUL4A, PLN, OPN5L1, NEDD4, CABP4, CAT, PPP1R36, AANAT, A0A8V0ZZG3, STK11, CCDC66, MAPK13, ERCC3, YY2
